Organism: Mus musculus
Source: Alliance of Genome Resources disease annotations
Evidence codes: IEA electronic annotation

Associated genes (2):
- Epcam (epithelial cell adhesion molecule): implicated via orthology, IEA based on EPCAM (Hsa)
- Msh2 (mutS homolog 2): implicated via orthology, IEA based on MSH2 (Sce)

Disease: hereditary nonpolyposis colorectal cancer type 8
A Lynch syndrome that has material basis in heterozygous deletion of the 3' part of the EPCAM gene and intergenic regions adjacent to the MSH2 gene on chromosome 2p21. This results in transcriptional read-through and silencing of MSH2 in tissues expressing EPCAM.
Identifier: DOID:0070270
Synonyms: HNPCC8; LYNCH SYNDROME 8
Parent terms: is a chromosomal deletion syndrome; is a Lynch syndrome
